Cell type: Eosinophil, Lung
Species: Mus musculus
Database: CellMarker 2.0
Cell Ontology: CL:0000771
Papers: Rapid isolation of homogeneous murine bronchoalveolar lavage fluid eosinophils by differential lectin affinity interaction and negative selection. Journal of immunological methods 2000 (PMID 10725452) | Flow cytometric analysis of macrophages and dendritic cell subsets in the mouse lung. American journal of respiratory cell and molecular biology 2013 (PMID 23672262) | Airway G-CSF identifies neutrophilic inflammation and contributes to asthma progression. The European respiratory journal 2019 (PMID 31744834) | Allergic airway recall responses require IL-9 from resident memory CD4 + T cells. Science immunology 2022 (PMID 35302861)
Tissue: Lung
Condition: normal

Marker genes (10):
- Adgre1 (adhesion G protein-coupled receptor E1): reported as F4/80; experiment (PMID 23672262, 35302861)
- Cd80 (CD80 antigen): experiment (PMID 10725452)
- Fas (Fas cell surface death receptor): reported as CD95; experiment (PMID 10725452)
- Icam1 (intercellular adhesion molecule 1): reported as CD54; experiment (PMID 10725452)
- Itgam (integrin alpha M): experiment (PMID 35302861)
- Itgav (integrin alpha V): reported as CD51; experiment (PMID 10725452)
- Ptprc (protein tyrosine phosphatase receptor type C): experiment (PMID 35302861)
- Sell (selectin, lymphocyte): reported as CD62L; experiment (PMID 10725452)
- Siglec-F: experiment (PMID 23672262)
- Siglecf (sialic acid binding Ig-like lectin F): experiment (PMID 31744834, 35302861)
